# utilization of carbon source: decreased

Organism: Saccharomyces cerevisiae S288C
Source: Saccharomyces Genome Database phenotype annotations
Further genes annotated only to more specific terms: 358

The ability to utilize the specified compound as a carbon source.

Genes whose perturbation gives this phenotype (14):
- CAB1 (pantothenate kinase): reduction of function, classical genetics, galactose (2%) | permissive temperature (28°C), reduced growth on galactose at 28 °C that is further exacerbated at 37°C PMID:36613877; reduction of function, classical genetics, galactose (2%) | elevated temperature (37°C), mild growth defect on galactose at 37°C PMID:36613877
- CCM1 (Ccm1p): null, systematic mutation set, Type III porcine gastric mucin (0.5%), decreased growth on media containing mucin (YPM) as carbon source compared to YP PMID:34849793
- EFR3 (Efr3p): null, classical genetics, grows poorly on acetate as sole carbon source PMID:11139490
- END3 (End3p): conditional, classical genetics, grew more slowly on YPO (oleic-acid-containing medium) than parental strain PMID:16171804
- GIS1 (histone demethylase GIS1): null, homozygous diploid, glycerol or ethanol as carbon source | elevated temperature  PMID:19383711
- MDM30 (SCF ubiquitin ligase complex subunit MDM30): null, classical genetics, 2% galactose PMID:20135317
- PET9 (ADP/ATP carrier protein PET9): gain of function, heterozygous diploid, acetate PMID:28947214
- PEX5 (Pex5p): reduction of function, classical genetics, oleate-containing, significant growth defect when cultured in oleate as the sole carbon source PMID:36122347
- PGD1 (Pgd1p): null, classical genetics, galactose PMID:9409823
- RIM15 (protein kinase RIM15): null, homozygous diploid, glycerol or ethanol as carbon source | elevated temperature  PMID:19383711
- SRO9 (Sro9p): null, classical genetics, YP + galactose PMID:33797855
- STH1 (RSC chromatin remodeling complex ATPase subunit STH1): conditional, classical genetics, 2% raffinose PMID:20110349
- YCR095W-A (uncharacterized protein): null, systematic mutation set, Type III porcine gastric mucin (0.5%), decreased growth on media containing mucin (YPM) as carbon source compared to YP PMID:34849793
- YPS7 (putative aspartic endopeptidase): null, classical genetics, Type III porcine gastric mucin (0.5%), modest but reproducible growth deficiency on media containing mucin (YPM) as carbon source; not resc PMID:34849793

Child terms with annotated genes: utilization of carbon source: decreased (glycerol) (233); utilization of carbon source: decreased (lactate) (160); utilization of carbon source: decreased (maltose) (18); utilization of carbon source: decreased (acetate) (7); utilization of carbon source: decreased (ethanol) (13); utilization of carbon source: decreased ((R)-lactate) (1); utilization of carbon source: decreased ((S)-lactate) (1); utilization of carbon source: decreased (glucose) (5); utilization of carbon source: decreased (antimycin A | galactose) (41); utilization of carbon source: decreased (galactose) (25); utilization of carbon source: decreased (sucrose) (8); utilization of carbon source: decreased (starch) (3); utilization of carbon source: decreased (antimycin A | raffinose) (31); utilization of carbon source: decreased (raffinose) (13); utilization of carbon source: decreased (oleic acid) (18); utilization of carbon source: decreased (oleate) (3); utilization of carbon source: decreased (antimycin A | sucrose) (1); utilization of carbon source: decreased (xylose) (2); utilization of carbon source: decreased (tetradecanoic acid) (1); utilization of carbon source: decreased (linoleic acid) (1); utilization of carbon source: decreased (sodium acetate) (1); utilization of carbon source: decreased (pyruvate) (2); utilization of carbon source: decreased (potassium acetate) (1); utilization of carbon source: decreased (inulin) (1); utilization of carbon source: decreased (acetic acid) (1); utilization of carbon source: decreased (trehalose) (1)
